Curated Gene Ontology annotations of one organism
Evidence codes: EXP inferred from experiment

extracellular region (cellular component, GO:0005576)
- C0HLF7 (Basic phospholipase A2 sphenotoxin subunit B): located in, EXP PMID:30205237

A2-type glycerophospholipase activity (molecular function, GO:0004623)
- C0HLF7: enables, EXP PMID:30205237

Organism: Ophryacus sphenophrys
